# Allan-Herndon-Dudley syndrome ORPHA:59

Organism: Homo sapiens
Source: Enrichr library Orphanet Augmented 2021
Set type: genes associated with a disease
Resource: http://www.orphadata.org/

Genes (101):
- MPDZ (multiple PDZ domain crumbs cell polarity complex component)
- MID1 (midline 1)
- NFASC (neurofascin)
- KIRREL1 (kirre like nephrin family adhesion molecule 1)
- PHLDB1 (pleckstrin homology like domain family B member 1)
- ADGRA3 (adhesion G protein-coupled receptor A3)
- GNG12 (G protein subunit gamma 12)
- ANTXR1 (ANTXR cell adhesion molecule 1)
- PRICKLE2 (prickle planar cell polarity protein 2)
- PDZRN3 (PDZ domain containing ring finger 3)
- MEIS3 (Meis homeobox 3)
- SMARCA1 (SNF2 related chromatin remodeling ATPase 1)
- RASSF8 (Ras association domain family member 8)
- IL17RD (interleukin 17 receptor D)
- TEAD1 (TEA domain transcription factor 1)
- WASF3 (WASP family member 3)
- FHOD3 (formin homology 2 domain containing 3)
- SGCB (sarcoglycan beta)
- COL4A1 (collagen type IV alpha 1 chain)
- SLIT2 (slit guidance ligand 2)
- PRKD1 (protein kinase D1)
- DPYSL3 (dihydropyrimidinase like 3)
- EGFR (epidermal growth factor receptor)
- DKK3 (dickkopf Wnt signaling pathway inhibitor 3)
- MMP16 (matrix metallopeptidase 16)
- APBB2 (amyloid beta precursor protein binding family B member 2)
- RND3 (Rho family GTPase 3)
- FBXL7 (F-box and leucine rich repeat protein 7)
- LIFR (LIF receptor subunit alpha)
- FAT1 (FAT atypical cadherin 1)
- PTN (pleiotrophin)
- CDH11 (cadherin 11)
- NUAK1 (NUAK family kinase 1)
- ENAH (ENAH actin regulator)
- PCDHB15 (protocadherin beta 15)
- PARVA (parvin alpha)
- TENM3 (teneurin transmembrane protein 3)
- DZIP1 (DAZ interacting zinc finger protein 1)
- GLRB (glycine receptor beta)
- FNDC4 (fibronectin type III domain containing 4)
- ALDH7A1 (aldehyde dehydrogenase 7 family member A1)
- ADGRL2 (adhesion G protein-coupled receptor L2)
- OBSL1 (obscurin like cytoskeletal adaptor 1)
- DAB2IP (DAB2 interacting protein)
- FSTL1 (follistatin like 1)
- PXDN (peroxidasin)
- TMEM47 (transmembrane protein 47)
- EML1 (EMAP like 1)
- SH3D19 (SH3 domain containing 19)
- CPE (carboxypeptidase E)
- LARP6 (La ribonucleoprotein 6, translational regulator)
- HSPA12A (heat shock protein family A (Hsp70) member 12A)
- ROBO1 (roundabout guidance receptor 1)
- GJA1 (gap junction protein alpha 1)
- SFRP1 (secreted frizzled related protein 1)
- NCKAP1 (NCK associated protein 1)
- RBFOX2 (RNA binding fox-1 homolog 2)
- FAT4 (FAT atypical cadherin 4)
- CHST3 (carbohydrate sulfotransferase 3)
- THY1 (Thy-1 cell surface antigen)
- GLI3 (GLI family zinc finger 3)
- MYO1B (myosin IB)
- SCARA3 (scavenger receptor class A member 3)
- PTPRG (protein tyrosine phosphatase receptor type G)
- AADAT (aminoadipate aminotransferase)
- DST (dystonin)
- CCN1 (cellular communication network factor 1)
- NAV2 (neuron navigator 2)
- ITSN1 (intersectin 1)
- PFN2 (profilin 2)
- PTPN21 (protein tyrosine phosphatase non-receptor type 21)
- GPR176 (G protein-coupled receptor 176)
- CAP2 (cyclase associated actin cytoskeleton regulatory protein 2)
- EFNB3 (ephrin B3)
- MAGI1 (membrane associated guanylate kinase, WW and PDZ domain containing 1)
- GPC6 (glypican 6)
- PARD3B (par-3 family cell polarity regulator beta)
- DDAH1 (dimethylarginine dimethylaminohydrolase 1)
- PLS3 (plastin 3)
- PCDH18 (protocadherin 18)
- FERMT2 (FERM domain containing kindlin 2)
- AMOTL2 (angiomotin like 2)
- TJP1 (tight junction protein 1)
- CACNA2D1 (calcium voltage-gated channel auxiliary subunit alpha2delta 1)
- GFRA1 (GDNF family receptor alpha 1)
- IGFBP5 (insulin like growth factor binding protein 5)
- BOC (BOC cell adhesion associated, oncogene regulated)
- FN1 (fibronectin 1)
- PCDHGB7 (protocadherin gamma subfamily B, 7)
- MAP1B (microtubule associated protein 1B)
- YAP1 (Yes1 associated transcriptional regulator)
- TSPAN6 (tetraspanin 6)
- CDH2 (cadherin 2)
- FIGN (fidgetin, microtubule severing factor)
- COL12A1 (collagen type XII alpha 1 chain)
- TUSC3 (tumor suppressor candidate 3)
- COL4A2 (collagen type IV alpha 2 chain)
- PCDHB10 (protocadherin beta 10)
- COL5A2 (collagen type V alpha 2 chain)
- SLC16A2 (solute carrier family 16 member 2)
- ZFHX4 (zinc finger homeobox 4)
